Relations of Homo sapiens PPP2R1B in MSigDB transcription factor motif sets, through Pathway Commons

PPP2R1B has its expression controlled by AR; FOXO4; ZNF384.